# USP42

Organism: Homo sapiens
Source: miEAA, NPInter mature

microRNAs (55):
- hsa-miR-876-3p
- hsa-miR-924
- hsa-miR-873-5p
- hsa-miR-193b-3p
- hsa-miR-497-3p
- hsa-miR-379-3p
- hsa-miR-3127-5p
- hsa-miR-576-3p
- hsa-miR-765
- hsa-miR-624-3p
- hsa-miR-6838-5p
- hsa-miR-26b-3p
- hsa-miR-4291
- hsa-miR-26a-1-3p
- hsa-miR-1284
- hsa-miR-602
- hsa-miR-205-3p
- hsa-miR-16-1-3p
- hsa-miR-1290
- hsa-miR-503-5p
- hsa-miR-195-3p
- hsa-miR-300
- hsa-miR-769-3p
- hsa-miR-6088
- hsa-miR-194-3p
- hsa-miR-1297
- hsa-miR-107
- hsa-miR-26a-2-3p
- hsa-miR-646
- hsa-miR-432-3p
- hsa-miR-3167
- hsa-miR-15b-3p
- hsa-miR-4310
- hsa-miR-890
- hsa-miR-143-3p
- hsa-miR-424-3p
- hsa-miR-450b-3p
- hsa-miR-95-3p
- hsa-miR-492
- hsa-miR-338-3p
- hsa-miR-1256
- hsa-miR-3125
- hsa-miR-103a-2-5p
- hsa-miR-1915-3p
- hsa-miR-4770
- hsa-miR-627-5p
- hsa-miR-15a-3p
- hsa-miR-622
- hsa-miR-570-3p
- hsa-miR-562
- hsa-miR-655-3p
- hsa-miR-4253
- hsa-miR-323a-3p
- hsa-miR-761
- hsa-miR-381-3p
